Influenza A virus (A/Ck/HK/YU22/2002(H5N1)): curated Gene Ontology annotations
Source: UniProt-GOA
Evidence codes: ISS sequence or structural similarity

host cell cytoplasm (cellular component, GO:0030430)
- PA (Protein PA-X): located in, ISS

host cell nucleus (cellular component, GO:0042025)
- PA: located in, ISS
